Gene set: molt4
Species: Homo sapiens
Database: Harmonizome dataset HPA Cell Line Gene Expression Profiles
Set type: cell line
Association: gene-cell line associations by differential expression of gene across cell lines
Measurement: gene expression by RNA-seq

High expression (1302):
AHI1, DNAH17, MRC1, OGN, ADA, C17orf67, TMEM236, RGPD1, SHQ1, FAM217B, ZAP70, CD247, RGPD2, MYO7B, STAU2, RCBTB2, CD5, CCNI2, CCR9, HDAC4, CD6, MFHAS1, RB1, TCF7, CD34,
ATP6AP1L, TRDMT1, SCAI, FNBP1, CASP2, ARHGAP19-SLIT1, TTF1, CD3E, PLPBP, PAXIP1, C14orf39, SP2, CD8A, ZNF100, TNRC6C, TBCD, CHI3L2, FXYD2, NSD3, PTP4A2, LZTFL1, CDK6, CHD1, RGPD4, SNRPA,
SMARCE1, CHCHD3, NRF1, UBE2D3, MSL2, SSH2, TCFL5, PDE7A, EZH2, CCDC73, ZNF575, PLK4, ING1, RGPD5, PITPNM2, TSPAN7, INTS12, TTI2, TFDP2, PBRM1, MIER1, SLIT1, GOLGA7, PGS1, SYNRG,
THAP1, RAP1GDS1, CD2, NDUFA7, RGPD3, PABPC1, ZSCAN25, LUC7L2, CHRAC1, DDX5, RALY, TOP1MT, PAXIP1-AS2, PDSS1, KIF15, GTF2E2, MED30, H1-5, ALYREF, ARMC1, RNF168, ZBTB49, HPF1, NOTCH1, H2AC21,
NSD2, RHOT1, XRCC3, MCPH1, SRBD1, NCOA5, CNOT7, RBMXL1, RAD54B, PVRIG, LRR1, TMPO, PAICS, ELOVL5, RBMX, LCK, FOXK2, RFC1, RANBP3, GINS1, RASGRP1, EXOC4, RBM15B, SH3TC1, CD7,
CCAR2, CTCF, PTTG2, TASP1, ZNF714, MTERF3, LIMS2, NEDD8-MDP1, CREB1, ZNF746, ZNF154, LSM6, GRSF1, INTS9, EVL, PCNA, PCIF1, EXOSC9, CHAF1A, NUB1, FBXO25, TRA2B, SMPD3, CSPP1, ZNF443,
CYRIB, CYTH1, PABPC3, H2BC13, GPANK1, MAL, RAD21, TRIM35, STAT5A, RAG1, H2BC10, YTHDC1, HNRNPC, DENND6A, CTBP1, N4BP2, MFAP4, SMARCAD1, FAM76A, STAG2, CEP41, UBE2V2, G3BP2, ERAP1, RAD51D,
GTF2A1, MAD2L2, TRAPPC11, FEN1, KIF3A, LDLRAD4, MPHOSPH9, ZNF22-AS1, NCAPH, HNRNPK, ACTG1, C19orf47, SEMA4D, KHDRBS1, ITK, ZBED3, PLGLB1, CRLF3, SKA3, STAT5B, CFTR, DTL, TGS1, CDCA7, ANKFN1,
GXYLT2, CCDC71, CFAP20, NSMAF, FNBP4, ATXN7L3, MED9, SLBP, CEP135, TOE1, ZNF337, CD96, ZNF22, IAH1, SEC24B, DCP1A, CDKN2D, TOX, IFT56, DHX35, PPP2R5D, LEF1, ZNF775, DHFR2, TYMS,
RAG2, ZNF675, BCL11B, ANAPC10, LETM1, SEPTIN9, TENM1, HP1BP3, NR2C2, STMN1, ANAPC15, NCK1, PTPN2, ERI1, R3HDM1, CPSF4, ZNF18, RMI1, MCM4, MCM6, ADCK2, CEP57, MXD3, GPATCH8, SDAD1,
NUDCD1, RBM12, VDAC3, ZBTB14, RGL4, DHX8, MTDH, ABHD17B, NCOR2, RAD54L, PRG4, PPP2R3B, CENPP, ASPDH, PHF20L1, MED4, NAA38, C22orf15, QRICH1, H4C1, BUD13, RWDD4, NDST3, ATAD5, YEATS4,
IKZF2, CNOT6L, CCSAP, SMC5, SCN3A, CCNA2, CSNK1A1L, LIN54, ELAVL1, COPS4, SRSF2, RFC5, LAT, MND1, CCNE2, AKNA, PEX5L, TBC1D10C, NEIL3, JARID2, H2BC18, ADD1, SRPK2, MCM10, ZGRF1,
WDR1, MED28, H1-3, TEX56P, GIT1, LIG1, ERG, C17orf75, XRN2, NINJ2, CCND3, BORCS7-ASMT, ESCO2, BAZ1A, SH2D1A, DAZAP1, DHX15, PRPF18, LRRCC1, XRCC2, SERHL2, GRB2, ZNF430, ZNF107, CEP85L,
HROB, TMEM131L, ZNF282, LARP7, KLHL8, PPP1R1C, TBC1D31, MCM2, MATR3, HNRNPR, PDE6D, DGKE, FIP1L1, ZNF43, MMAA, CCDC61, SEPTIN6, EPHB6, CENPH, PRKCH, CASC3, DIDO1, ZNF493, MYO1G, CYBC1,
TMEM70, MLX, POLR2K, TRIM28, MAK16, FMC1-LUC7L2, CWC25, NAIP, PHF12, BDH2, MACROH2A1, UTP23, C9orf78, INCENP, PSMB2, LRRC70, KAT6A, TACC3, ZNF512B, CSNK2A1, CDCA2, RNASEH2B, ZNF236, RBM10, MTF2,
EFCAB5, NOP53, ILF2, VCF1, MCM5, KIF18B, SETD1B, POLR2J2, HHIP, STT3B, RIMBP3, ESD, PIGY, PRPF19, APPL1, MCM7, PCM1, ZNF346, FYB1, CASP6, SUZ12, IRF1, ALDH1A2, BRD3, ZNF431,
PSME1, ZNF273, DSCC1, CD99, TAF15, ATAD2, ARFGEF1, KANSL3, ZNF567, CYFIP2, GATAD2B, THRAP3, DNA2, MAPRE2, EIF4E, PAIP2, XPO7, GPRASP1, TTC33, METTL14, CHRNA9, ZNF747, ATF2, C4orf46, MRPL15,
NUP62, SYCP2, ANKRD46, DHFR, H4C5, PIK3R1, USP20, NMT1, FARSA, RRP7A, ELOC, H3C2, CEP128, NKIRAS2, SMARCC1, HELZ, UBE2T, DDHD2, C11orf58, DENND2D, CTC1, SGO1, H4C2, LCT, SP110,
ABCE1, ENOPH1, ZNF737, AFG2A, PDS5A, HADH, RPRD1B, UBR7, ASF1A, NUP98, SYCE2, GNA15, USP25, UBXN2B, NOP14, BIRC5, ELP3, REST, SUMO2, PAQR3, STK26, ZNF445, NUP54, SLA2, HOMER1,
CWF19L1, PLCL1, ADH5, CEP95, POLA2, GPALPP1, USP7, MTMR4, CBLL1, ERAP2, WRN, KCTD18, PINX1, BIN3, ABHD18, MOB1B, ANXA2R, KDM1A, FAM193A, ARL5C, MCMBP, GFRA3, VPS26B, FKBP5, RMND5A,
TRAIP, TOP2A, NEDD1, SP3, BCL7A, ENY2, SRSF3, RBM14, ZNF777, LIG3, COPS3, PXYLP1, ZNF726, AASDH, ZNF212, EEF1D, NONO, H2AC16, SECISBP2, AGK, KIF22, EWSR1, METAP1, NLE1, MRPL57,
ME2, UBE2I, JADE3, PDE6B, PSME3, TAF3, UBE2A, TMEM209, CAMK1D, POLR2B, TTC16, ZNF624, UBE2L6, RBIS, INTS2, CSNK2A3, MYB, KRR1, NANP, TRAF3IP3, CSNK1G2, NAP1L1, MTNAP1, GTF3A, YPEL1,
DCAF7, SLX4IP, KLLN, ASH2L, RRM2, LRRC37B, COX18, DCK, CNOT11, SRSF1, ZBTB24, GGA3, POLG2, POLE2, RBBP4, AMD1, PHF6, OXSR1, GSTCD, CHEK1, RIMBP3C, ITM2A, ACBD7, REXO1, PPP2CA,
RIMBP3B, DBR1, RFK, UBTF, HEMK1, BARD1, HNRNPUL2, FNTA, ZNF101, CEP78, TADA2A, YWHAQ, MACO1, INO80E, NUP58, TAF10, DHX58, UBALD2, ARMC12, COPS5, KMT2E, PRRC1, NUP214, HIRIP3, ZNRF1,
TPGS2, GSDMD, CHRNA3, LIG4, THAP5, RPA1, PTMA, CNOT9, H2AC12, PCMTD1, VPS28, NOL11, WDR33, MED1, DNAJC7, ZNF184, WDHD1, HMGB2, WBP4, TUBB, SOX4, SAXO6, RPIA, MAF1, ZC3H3,
PELI2, ZNF506, XRCC1, THAP9, CNP, NSL1, HSPH1, KIF2A, ARFRP1, R3HCC1, CCNI, C8orf33, CDC42SE2, DDX24, GRAP2, CHAF1B, PCDH10, FABP5, VIRMA, USP37, PSD, FRG1, PLXDC1, NME2, RNF4,
LSM12, POLDIP3, GIMAP2, ADNP2, RUNX1, HNRNPUL1, CLSPN, LBR, SPC25, C21orf58, RBM48, CDK2AP2, INTS10, STAMBPL1, FANCF, L3MBTL3, CD47, PXMP2, GUCY1A1, ILF3, TUBA1B, TOPBP1, NUCB2, CDK2, SSBP2,
VRK3, PEX5, SMC2, BDP1, ADGRF3, PTPN3, RBM33, PARP10, HNRNPD, CTDSPL2, COMMD3-BMI1, GID8, WTAP, GNB1L, HNRNPF, ZNF837, SAP18, NELFE, LIME1, STAT3, H4C3, NCAPG2, SIVA1, RAB4B-EGLN2, ZFP82,
CDCA5, SPC24, MOB1A, ZNF3, LRTM3, ZNF385C, ELOVL4, LIAT1, UQCR11, CMPK2, PARP12, TRIM65, TRAF3IP2, IL9R, TRMT10A, SP1, PARP16, PPP1R8, ZNF766, ASRGL1, SEPHS1, RTRAF, CPSF2, TRMT2B, PCMTD2,
ZNF684, ZNF599, CASKIN2, TEX19, SMN1, ZNF85, NPLOC4, ZNF519, RHOH, SPOP, ABHD10, IFT25, RFXAP, IQCC, AIP, SAYSD1, PGM2L1, CDT1, ARID4B, MRPL30, RRM1, PHF5A, GTF2B, CGGBP1, NXT1,
CMTM2, TAL1, VWCE, RSAD2, TIA1, NCBP3, CENPU, UQCRB, CRY1, ARAP2, CEP76, EBAG9, NEU3, ACSF3, POLR3D, ARMH1, ZFP1, TBC1D10A, FBL, KANSL1, ING2, HMGB1, PTPRCAP, GSTM1, PARP15,
RPAIN, REC8, GMCL1, ITGA4, NOA1, NOAZFP, RHNO1, PSME3IP1, GZMM, PHRF1, CFL1, SMN2, ZNF416, RBFA, CACYBP, CENPK, CNOT8, EPSTI1, CERS6, FBXO38, VRK1, TRRAP, BID, TCF20, LRRC14,
HAUS6, POLA1, ZNF71, SUPT20H, POLB, ZNF451, NDUFAF6, TRAF6, PRR29, ZNF253, CARINH, IDH2, SATB1, NKAPD1, TMEM33, KIF24, GABPB2, PRKCQ, MYPOP, MROH8, H3-3B, ZNF428, DBF4, POLR1H, GMEB2,
COX6C, GCSAM, SRSF6, LSM1, SMARCC2, RORC, CD1D, PUF60, POLR2J3, AP5M1, ZNF277, CARHSP1, RHPN1, SART1, APIP, SMIM24, MYOM2, RETREG1, COPS7B, ZNF665, CAMK4, BLMH, DCAF1, NPAT, CDK5,
CARMIL2, TRAPPC9, TLK1, BPTF, STX18, ZNF689, UBR5, PTBP1, SELL, WAC, WNK1, MAP2K6, MTRFR, GIMAP5, ZNHIT3, FBXL5, SRRT, ZNF671, PPP2R2A, CCP110, AATF, MAX, RFESD, MTA2, NMRAL1,
SEPTIN1, RTL6, RAD18, BMI1, STRADA, SHPRH, C8orf76, GABPA, USP38, GLI4, PPAT, HMGN4, RHBDD1, ORAI1, SRF, CERKL, FANCG, BRF2, PPID, ZNF7, PHF2, MYL4, GSR, ZBED4, SPIDR,
CNOT2, ELP5, ACTR5, MYO18A, CDC6, NDUFAF5, KDM2B, PDXP, DDX50, RBBP8, UBE2R2, OSBPL5, RHOU, NUP85, STXBP5L, SENP1, B3GNT2, GMNN, GUK1, NAT10, NAP1L4, POC1A, HDHD5, MED13L, GIMAP6,
LIPE, TLE5, CPSF6, RPL23A, SF3B4, POLD3, OGFR, PAPOLG, CAPRIN1, SOAT2, NARF, BRAF, DHX30, SUMO1, TSPYL4, PACC1, MIF4GD, SPAST, SARDH, RBM23, GAS7, NAF1, POLR2E, GTF3C3, IL2RG,
RNF44, CAAP1, ZNF347, THYN1, MAEA, GRPEL1, ZC3H8, APBA3, DNAJC9, CKLF-CMTM1, CHCHD6, ASF1B, MZB1, LMNB1, SLAIN1, DRP2, SCD5, PDIK1L, MRPL23, CCDC116, SASS6, MTBP, GINS3, ABRAXAS1, AIF1,
PEX2, RPL22L1, IP6K2, PARD3, PIGX, INTS7, PCNX4, PARP14, NAA15, GNPTAB, SEH1L, RPS6KB1, PIP4K2A, SLC7A6OS, PHF11, VANGL1, ZNF724, AURKB, PCCB, KIAA1143, H2BC17, MLH1, ZNF354C, BRD7, SDE2,
TTI1, CCDC28B, ITGAL, TRIM14, CDK12, DEPDC1B, SLC25A10, YWHAZ, SFXN2, ZC4H2, PPM1A, FAM117B, MAZ, UPRT, YME1L1, DGKA, MRGBP, RPS6, ARHGDIA, ARSG, TRAPPC1, USP49, FAM111A, CDPF1, MAGOH,
KCTD9, BUB1, RSPRY1, EAPP, ZNF845, MAPK1IP1L, KAT2A, ZNF808, GCH1, C19orf48P, ANP32B, TRAF3, MX2, TLX2, ZNF429, PGGHG, KLF12, NKX3-1, TCAIM, ZNF782, TMEM237, SCML2, HNRNPLL, HMGN2, TERF1,
BBOF1, MED12L, ZBTB21, TBC1D1, C9orf40, RFWD3, HNRNPA1, SMARCD1, HNRNPH1, ARID2, ABCD3, MCM3, SLC25A11, C1QTNF3, MBNL3, USP30, ATP8A2, POT1, CHD6, ZNF143, INO80B, YY1, GLOD4, ACLY, CZIB,
PTPRA, ATP6V0A4, NUCLEOLIN, SCAP, RANGRF, HILPDA, SNRPB, UCHL5, ZBTB17, GRAP, PRKACB, XRCC5, ARPP21, STAG3, NELFA, PTGER4, PDAP1, NOLC1, TMEM68, BTBD18, HNRNPA1L2, AEBP1, TRIM24, RGS10, CENPC,
BRCA2, RUFY3, GKAP1, SVOPL, TINF2, DTX3L, HAUS1, C3orf38, PPP4R2, WDR62, SPTAN1, OXR1, GCDH, SUPT4H1, TOP1, ZNF814, FZR1, ZC3H10, SF3A1, KLHL26, DCLRE1C, VAMP5, ZNF230, PRPS2, NFATC3,
HDAC3, CBX1, CIZ1, ZNF91, SRSF7, C12orf43, HDAC7, ZFP14, TERF2, SRD5A3, RASD1, NEXN, ABCG1, TDG, DUS4L, PPM1D, TRA2A, CEP104, CFAP418, SHFL, CEPT1, MAD2L1, ILDR2, SPON2, AKT2,
POLD1, RBL2, USPL1, BRIP1, TCHP, UTP3, MYD88, FAAP24, BNIP1, PLGLB2, CD28, DNAJC14, TMEM39B, FAM133B, CAMKK2, NUDT6, SH3BP5, TDP1, DNAJB6, HNRNPL, RCAN1, SUCLA2, GUCY1B1, VPS13B, FBF1,
CSTF2T, ZNF66, RGCC, STMP1, PLEKHO1, HCFC1, PLCG1, CD38, CR2, VMA22, BCL7B, MAP6D1, PLAAT4, GAK, GNA13, JPT1, SAFB, RORB, ZKSCAN2, FOXN2, PSMF1, NXF1, FAHD2A, SMARCD2, ZNF10,
VAT1, HSF2, POLQ, TSHR, SMNDC1, GTSE1, DDX39A, CHTOP, PDS5B, LDAH, TAF4, DLEU2L, CEP192, RAB9B, KCNRG, NSUN6, NBN, YBX1, GRAMD4, GATAD2A, LRRC40, TLK2, HSPA14, AGAP2, CDC25A,
H2BC7, LSM4, CDC23, SSBP3, ZNF738, ADA2, ING4, TIGD4, N4BP2L1, ATPAF1, TAF2, JADE1, FAAP100, SAAL1, VPS13A, FRS3, RAD54L2, DLGAP5, CCR4, PTPRC, KIF27, COMMD3, NAA16, PSMA6, FRG1BP,
NSMCE4A, QTRT2, CD27, ZC3H18, KATNB1, SLC25A32, MGAT4A, CASP3, MSI2, H2AC17, URM1, TUT4, TATDN2, ZNF382, IL32, EXO5, ZNF763, PIKFYVE, SMARCA5, RASA2, SCAF4, E2F7, CCDC25, AZIN1, XPO6,
ZNF614, HNRNPU, FBXL12, ZNF181, ISY1, DCAF16, OSTF1, TTC7A, HDAC1, PLEKHA2, ENPEP, VTA1, PI4K2B, EHMT1, PRKAB1, INTS8, PA2G4, DBNL, MPP1, H1-10, SF1, MIR3667HG, ANAPC7, H2AX, TMSB15A,
IKBKB, NNAT

Low expression (1459):
PRKAR2A, GCNT2, ST7, ZBTB7B, ADAM15, EXD3, RIPK2, ALDH1B1, PDGFC, HNMT, ZCCHC14, ACY1, FCHO2, MRAS, ZSCAN12, ZSCAN16, NUDT16, KLHL2, CFAP206, DAPK2, SMAD7, TMCC2, SAMHD1, TBK1, TMEM54,
GSAP, RAB3IL1, FZD4, TST, AGPAT3, IFITM10, POLL, PRCP, PSEN2, SNX14, UEVLD, ECPAS, LINC01588, EVI5, LDLRAP1, NSMF, IRAK2, MCCC2, TIRAP, CCPG1, SNX9, ANKRD24, SPOPL, MPST, GASK1B,
SLC25A13, ISOC2, CIDEB, DEPDC1, PHTF1, DPY19L1, FOXD4L4, FOXD4L5, FOXD4L3, RCC1L, HEY1, SEPTIN10, SELENOM, SPRYD7, MAPK12, TPST1, ACER3, TRAK1, FBXO22, KANK2, MYLIP, SRXN1, TNS3, BCL2L2, TRIO,
TMEM117, PTPRJ, NAGLU, SKAP2, LRIF1, SMPD1, TMEM62, B4GALT5, CCDC24, PLD1, NFIL3, CLCC1, ZRSR2P1, PLOD1, ETFA, NFKBIZ, PGM3, SGCE, ASL, CMTM4, ZNF619, PPIB, SEL1L3, FAM86B2, MAD1L1,
ANTKMT, CCDC78, MGAT4B, VPS37C, DYNLT1, FAM43A, C1orf53, TSPAN17, HAGHL, SKI, BICRAL, C22orf23, NBPF9, TMX4, RTN2, KLHL36, C11orf24, ALDH3A2, PLBD2, PMS2, C17orf58, TMEM64, ECI1, REEP5, CABLES1,
KREMEN1, ERMP1, CD302, KDELR2, STYXL1, PLOD3, XBP1, NEIL2, STX3, ZYX, CYP51A1, DDX19B, VSIG10, S100A13, TOR4A, CSRNP1, PDXK, GALNT10, TPCN1, THG1L, NUBP1, HS1BP3, AKIRIN2, SNX25, GNS,
KAZALD1, NDST1, NRG4, NBPF8, SNX8, MGST2, NBPF20, NR6A1, NFKB1, TMEM106B, PPFIBP2, ZMYND8, SETD6, ZNF768, ETV3, FAM86B1, SFXN5, FZD7, NOL3, JAG1, FNDC3B, SEC11A, CST3, MC1R, PLXNB2,
HSPG2, NBPF15, MARCHF3, TXNDC5, TSPAN9, NRGN, RBAK, NEK6, NOMO2, DPCD, DELE1, TRIM3, IL6R, ELL2, NEIL1, ANKRD42, GBA2, GOLGB1, DENND6B, PGBD2, USP45, GATAD1, NIPA2, VCL, DNASE1L1,
WDFY1, ABCA2, PTPN12, APLP2, SIAE, TNFRSF12A, RTN4RL2, CARD10, VEGFA, AFG1L, TNK2, SPATA20, TMEM214, ACTN4, LHFPL2, MICALL1, TCN2, RARS2, FAM219B, COL11A2, BCL3, SEMA4C, CD63, CLEC18A, GPR146,
LDLRAD2, BASP1, CLEC18C, GARNL3, FAM20A, HPX, SOWAHC, ESAM, CSPG4, CALML6, TNFRSF10C, DSEL, THEM4, INPP5J, CGAS, MTX3, MICAL2, CHDH, GLIS3, OXCT2, REPS2, FAM231D, TPBG, ZNF205, SPOCK1,
HRH1, TMEM145, TLE6, LCA5, CBLN3, TMCO4, DEPDC7, CRACR2B, STARD8, FOXD4L6, FOXC1, ZNF221, ASNS, GNG12, BCL2L2-PABPN1, GOLGA7B, GSN, WNK4, LMNA, MEAK7, RAC1, NOMO1, MAP3K8, P3H4, PFKFB4,
OGFRL1, TGFBR3, FUCA2, IQSEC2, SLC30A1, VSIG10L, SPECC1, NOMO3, RRBP1, MEGF8, PDIA3, ORAI3, LFNG, RHBDF1, PLEKHH3, TMEM63B, RAB1A, SLC66A1, MIOS, PSMB5, LMO4, PDIA6, LAMC1, MRM2, ARHGEF39,
BROX, RERE, DPY19L3, MINDY1, MYO1C, SMAD3, LITAF, CDC50A, OBSL1, HEMK2, SIRPA, MCL1, RNPEP, RAB24, INPP5A, KLF11, ICOSLG, G6PC3, COMMD4, NHSL3, AHNAK2, LAMA5, CPEB2, NECTIN1, CTSL,
CCDC50, GOLIM4, GORASP1, HOOK2, TMEM14C, PIP5KL1, ITGB5, HLCS, LGALS1, PDE8A, NUDT14, RAB27A, LEPROT, ZSCAN9, TGFBR1, ZNF692, CELSR3, ZNRF3, CLEC18B, NPTXR, CHPF, WNK3, CYP26B1, APOC1, SOWAHD,
CCDC154, METTL27, BATF2, FUT1, GGN, NLRP9, MSRB3, HMGA2, RCN3, UGGT2, PRELID2, CLCN4, RNF135, PRDM11, S100A2, SERPINF2, TJP3, TFPI2, BMP8A, INTU, CRB2, TENT5B, ARHGEF5, NUAK2, PDE6A,
CYB5R2, SLC22A15, SMPDL3B, LIPG, CGNL1, TACR2, LTK, SLC2A8, LRRC75B, PDE4B, ENGASE, UNC93B1, PTPN21, NAV2, DOCK6, VRK2, NPHP3, COA3, ENTR1, SNX33, BCAN, MALT1, CASP9, DAD1, CD151,
PPP1R9B, SNX3, SMTN, MSANTD2, COPB2, UACA, ERI2, ATP6V1C2, HABP4, COL7A1, HSPA5, PAQR7, ABHD4, GNA12, TMEM158, OS9, LMBRD1, ANKS6, SANBR, GAB1, RAB13, PCED1A, SUN1, PAM, ERRFI1,
OTUD7B, PPP1R13B, GYG1, ZFAND2A, AHNAK, TMED9, RWDD2A, ADAMTSL4, DNM1L, TMEM192, ACSS2, SNX2, SEC63, TMEM150A, TSC22D3, PLS3, NUDCD3, GLIS2, NBPF3, ZNF621, STEAP3, CLCN2, SETD9, PRDX4, SUOX,
KALRN, CHLSN, AK1, ANXA9, RRAS, PSD3, CDC14B, PRRG2, UBTD1, CNN2, B4GALT4, IFNGR2, MAGEF1, EMC1, SELENOS, TUBB6, DUSP5, GRN, TWF1, C1GALT1C1, FOXO1, ATP6AP2, CEP162, PLEKHG3, ACSL1,
FZD3, ASPH, PKM, BAMBI, DNHD1, GALNT4, RARA, PLXNB3, DYNC1LI2, SORBS2, TMEM37, CFAP69, TMEM178B, CYP27A1, PLEKHN1, TLCD5, SCML1, SRRM3, PLA2G4A, CEACAM19, KMO, MMP9, NHS, ZNF404, LMCD1,
DCST2, SEC16B, CEBPD, ANK1, SLC2A10, BFSP1, FTCD, PLSCR4, SLC30A3, PLCH2, SLC15A3, CCDC148, GAS8-AS1, ANKRD18B, TMTC1, LIPH, ADAMTS4, CARD14, RNF217, INHBA, FOXD1, CAPN12, C1QL4, SEMA3E, NPFF,
COXFA4L3, LRRC73, PXDC1, SLC22A1, LEKR1, ST7-OT4, ANO7, SLC1A1, PDE4C, SNX30, MAPK8IP2, CTNNA1, STK36, ZFHX3, ADCY9, MTMR11, CREB5, ZNF697, CYFIP1, PRSS27, P4HA2, FKBP14, ATP8B1, CCDC121, TMED7,
CAPN2, KIF16B, GARRE1, SQSTM1, SLC35F5, SAPCD2, CCND1, PTMS, KLHL22, IL4R, SDSL, FITM2, EGLN1, GOLGA6L4, TARS3, TMEM218, ITPRIPL2, RALB, TNFSF13, SH3PXD2A, NT5DC1, STARD13, WNT3, SRD5A1, ZBTB38,
ELOVL1, HSCB, L3HYPDH, OAF, EVA1B, CAMK2N1, FLOT2, TRIB3, IL1R1, C22orf46P, SPG11, DNAJC4, SKIL, TRPM4, YIPF6, NFIB, VOPP1, STX7, FRK, FCRLB, SLC36A1, MMP2, RGP1, FOXK1, CRIM1,
TPD52L1, NXPH4, SERPINB6, OAZ2, IL13RA1, RGL2, MVP, NACC2, MED8, ATP6V0E2, HERC2, PDLIM7, DOCK1, ARHGEF12, MARCHF6, SLC27A3, NEDD4L, ANKRD18A, SLC17A5, ADI1, DCBLD1, CRTAP, RUSF1, ARHGEF40, TENT5A,
MYO1E, RFFL, ZNF35, ALG2, SH3BGRL2, PPCDC, LAPTM4A, PDSS2, MET, SULT1A4, CALM1, CAMSAP2, FURIN, ATG5, ZBTB46, C1GALT1, TXNRD2, HMOX1, SPPL2A, SLC35C1, ASAH1, SLC17A7, PCBP4, AVL9, DNAAF19,
SLC35A1, TAGLN, ZNF223, IGF2R, HCFC1R1, MYLK, SLC25A43, GPR135, PKIB, RGS12, TMEM198, TBC1D2, FBXO17, ADAM12, SHANK2, DYNC1I1, MEIS3, CLMP, HOXA3, SPRED3, RNF128, PRKD1, PHLDA2, CHRFAM7A, ALDH1L1,
GPER1, RADIL, TTC38, ENHO, DNAH7, ZFP37, SLC25A27, FILIP1, MARVELD3, LHX6, STEAP1, KYNU, RGL3, SLC39A5, HGD, TMT1B, SYDE1, C5orf63, THAP10, EFNA5, FGF22, SOX9, KLF15, TNFRSF19, TNFRSF1B,
WNT11, ACP3, HAP1, CLDN20, SAMD11, PRDM6, LMTK1, MNS1, IMPACT, ALPK2, CDC42BPB, PODXL, ORC3, LPCAT2, SAT2, C6orf163, DMPK, DTD1, RBSN, VAV2, LOXL3, RPL39L, PLD2, SCARF2, KHNYN,
TSPO, CTIF, ZNF512, POFUT4, GSTO2, AP5Z1, KCTD15, CRTC3, AKR1C1, TLCD1, THSD4, ESRP2, PAQR5, MYDGF, PRELID3A, CCDC30, CD55, PQBP1, NME3, SRPK3, UPP1, BMP1, BMPR2, PIERCE2, SCARB2,
KCNE2, EPN2, SNX24, ADAM19, NECTIN2, FGD4, ZYG11B, TMEM9B, NES, SLC39A7, SH3BP2, URB1-DT, NUCB1, SDC4, NUDT19, GLG1, FOSB, MEIS2, FAM220A, EPHA2, SHOX2, FAM187A, MRPL41, PAQR6, RHOBTB2,
MATN1, TMED1, PIGB, PLD3, ZC3H12C, FKBP9, ANXA2, AJM1, CRK, ASB7, SLC46A1, KDELR1, ETV4, SUGCT, PEA15, STPG1, FHDC1, MEF2C, NR4A2, CREBL2, TCIRG1, TMEM60, TMEM87A, QSOX2, TBC1D17,
RGS9BP, IL17RB, PAK6, PREX1, PTPN18, CDC42EP4, ADCY6, AQP1, NBPF10, RSPH3, COX19, SHISA4, SMAD5, TIPARP, SERINC1, AGRN, FOSL2, SERPINH1, SMIM15, GLCE, ARHGAP18, RDX, CTSB, UBR4, RPS6KA1,
SMAD6, CFAP263, AFDN, LCTL, SLC25A18, AP1S3, SUMF1, CFI, LPAR1, HOXA10, VMO1, CLUL1, ANKDD1B, FLRT2, RPGRIP1, MORN4, SFRP1, LRRK2, THBD, CLMB, SLC6A16, UGT8, ARHGAP28, NEK5, PRKG1,
CYP2J2, NLRP2, STEAP2, MCOLN3, SEMA5A, C19orf33, TUBB8, EFNA2, UCN2, CCL5, PID1, SIRPB1, ZDHHC1, XDH, CX3CL1, PLIN1, PKDCC, SMPDL3A, TMEM92, WSCD1, GGT5, CD40, AMZ1, CDKN2A, NOXA1,
CDKL2, FBXO27, LAMA1, MYZAP, ARHGEF35, ELOVL3, KCNQ5, HTRA3, C2orf72, ELFN1, CD101, NGRN, KCNJ14, RAB11FIP5, AGPAT2, SIRT3, C1QTNF6, KIF3B, FSTL3, ROBO1, GRTP1, CSTB, EPS8L2, EMC7, SGMS1,
DYSF, RWDD2B, NCSTN, DBNDD1, CTSA, EOGT, MED15, OTUB2, NR2F6, RNF215, NPTN, NHERF2, ARTN, ATP6AP1, SH2B2, PCYT1A, ATP2A2, GCNA, TMEM43, IL11, FAM174A, SIK1, CEBPZOS, AGAP3, CMTM7,
MYO10, PPP3CA, IRF5, C4B, ABHD14A-ACY1, SDC1, EIF2AK1, TP53INP2, AGAP10P, CEBPB, SLC51A, PCBD1, EIF3B, KIAA0319L, AKT1S1, MACIR, TSEN34, STX1A, TRIM7, DRC8, CCDC80, SBDS, PJA1, TLDC2, GANAB,
HSF4, CREB3L2, RMND5B, DST, SPA17, CARD9, MBD5, TMEM144, TEAD1, MCRIP2, MYO5B, ATG9A, TGM2, ARHGAP1, MUL1, SIX4, SPTSSA, PYGL, ADSS1, TFE3, RAPGEF3, YPEL3, GPD2, ZBED8, LGR4,
KAZN, RHBDL1, NAV1, PWWP2B, HEXA, PTCH1, ACVR1, CRELD2, COMMD5, TNFRSF10B, METRNL, FANCL, TTC7B, CDK14, BHLHE41, IFNGR1, PLIN4, APC2, TYMP, FCGRT, ADM, BRAT1, TMBIM1, LYN, TIMP1,
COL6A1, LAMP1, FAM114A1, SPATA31H1, ACAA2, GPX8, HOXA13, PLAC8L1, HOXA2, HOXA1, PPP1R14C, CHSY3, SEC14L5, WNT7B, OSCAR, HGFAC, CYP46A1, KRT16, RASGEF1A, ECM2, TSPEAR-AS2, PAPPA, ARMCX1, FGF13, ANKRD1,
SYTL5, SLC67A1-AS, SHBG, SPIN3, LOXL4, SNAI2, RYR2, GPAT2, GRPR, PTGS2, ADH6, LONRF3, STC1, SLC3A1, PCDH7, TNFSF12, LMO3, RRAD, NOD2, CPNE8, PPARGC1A, A4GALT, ZNF285, COL4A6, HNF4G,
PRXL2C, PTPRR, NGEF, HEY2, MGAM, ZNF615, CACNA2D1, DYNLT3, ARL4A, SYVN1, PPP1R26, DSTYK, KIAA0513, PCCA, SELENOP, KCTD3, CIART, CDK16, ARF4, VAMP8, TMEM116, HECTD1, TNS2, NBPF14, HOMER3,
ZDHHC4, IL17RC, YAE1, GGH, CLTCL1, AK4, MICALL2, TBX2, LZTS3, WDR27, PIK3C2A, PNRC1, HSPA1L, PYROXD2, TMPRSS9, SPR, SLC38A7, RAB34, DDTL, ABCB9, TFAP2A, PRKD3, UBAP1L, CPM, BEST1,
RBFOX2, SERPINE1, TTC28, ANKRD61, GATA2, ALDH4A1, TM4SF19, BAIAP3, HSD3B7, DUSP4, WNT2B, FBXL4, NDUFV3, ARAP3, MTCL1, ENO3, CORO1C, LHFPL6, SLC9D1, PTPRG, SERTAD3, CCR10, TRIP4, AMH, SENP6,
ACTN1, RTN4IP1, GULP1, COL27A1, UBE3B, DDX59, TSKU, LRRC56, BTBD7, SLC6A8, EPHB4, SLC35A2, NATD1, CXCL16, CBARP, HYPK, LRP5L, PPIF, TMEM45A, CRAT, LRP11, PCGF2, CSAD, CLDN23, PHLDA1,
RTL8C, GRINA, SSR3, MAML2, C3, MMRN2, APOBEC3B, SOX15, FAM3C, PACSIN3, KIF13A, OSBPL10, RNF216, TICAM2, PTPRF, PCYOX1, LZTS2, SELENON, PDZD7, PHETA1, CDC42EP1, USP2, EMP2, TTLL7, ATG7,
ZDHHC11B, MSRA, PAOX, SEC62, BCAR1, CELSR1, NPC1, COXFA4, ELOVL7, FAXDC2, HEBP2, EEF2KMT, DUOX2, ABHD17C, OSBPL9, CKB, SERTAD1, PLPP3, PRPF40B, ARVCF, TNRC18, ENO4, LYPD1, LHX2, HOXA7,
HOXA6, TP63, NTN3, RBM24, FANK1, LRRC15, IL1A, ABHD12B, SORCS2, SERPINA5, MUC13, TMEM204, CEP15, GSTT2B, FOXH1, ACE, GLTPD2, KCNJ10, SCAND3, GALNT13, DNAH5, NPC1L1, ADAMTS14, IGFN1, GSTT2,
PEG3, TAS2R19, ZBTB32, NOTUM, LRG1, DDO, IL22RA1, ANKRD29, SMOC1, ATP6V1B1, SHC3, ERVMER34-1, CLDN9, CLDN6, ARHGAP8, AMPH, FBXW12, EGF, DMKN, PNPLA3, GDF1, LARGE2, MRAP2, CYP39A1, ASB2,
RCAN2, PMEL, GNA11, APOBEC3A, CPT1B, ITFG1, TMEM115, ZCCHC24, ITGA7, BAIAP2L1, BSG, PSMG3, SLC35D2, INHBE, AGAP9, ZNF532, SLC61A1, AIMP2, PRKCD, GOLGA8K, CTSD, RAB31, RYR3, FLNC, MAP2K1,
ERC1, MAPRE3, WDR81, QSOX1, PTPRH, SNAI1, SPIRE2, ST7L, CDKN1A, ABCA3, SLC33A1, NFKB2, YES1, DSTN, TNFAIP2, PANX2, TMEM127, HIC1, MINK1, CALD1, GPC1, CPED1, SEZ6L2, EIF4G3, PEX11A,
GOLGA6L19, SLC67A1, CSF1, NIBAN2, SRGAP2, FAM8A1, CERCAM, CPEB4, FAM47E-STBD1, JDP2, GRAMD2B, GARIN1A, NAGA, STOM, UAP1L1, ITPRIP, CTNND1, COL4A1, ARHGEF37, UNC50, FKRP, SLC43A1, NT5E, ENTPD7, MAP3K6,
C5, SPTB, CHST3, FAHD1, LTN1, MTERF2, RGMB, LINC01119, ROBO4, KCND1, GAA, IRAK1, PHLDB1, SH3PXD2B, UNC45A, WASHC2A, ZNF608, RELB, KRT15, GOLGA8T, WASHC2C, PON2, JMJD7-PLA2G4B, NFIA, SLU7,
CATSPERQ, PRRG1, BTD, JAG2, ABTB2, UNC79, BLVRB, LRRK1, TRAF1, COPG1, CLU, SHROOM1, PRKAB2, CEP170B, CYP1A1, CNTNAP1, CCDC6, GGA2, FOSL1, NT5C3A, DEMA1, MESD, TK1, YJEFN3, TRIP6,
LOX, ATXN1, ST6GALNAC2, LDLRAD3, CDIN1, B4GALT7, SASH1, RAB3GAP1, EHD4, TTC12, HEXB, ATG14, GPR39, WSB2, GOLM1, HOXA11, PCSK9, ALDH3A1, MTRNR2L1, PLAC9, DLX3, KLC3, ALOXE3, ENTPD8, CYS1,
INHA, CYSLTR1, RNLS, TPRG1, MYO3B, CCN3, SYPL2, AKR1B10, PALMD, KRT13, CYP19A1, KCNJ13, EPN3, SLC34A3, LRMDA, RBP4, RBPMS2, IL18R1, BDNF, ERC2, HLA-DRB5, ESPN, LYNX1, FAM131B, DRICH1,
IGLON5, ZNF660, LYPD6B, PLIN5, COLEC11, HLX, NTRK1, CES1, ERBB4, GDA, FIGN, HOXC8, IL7, SH3TC2, ARHGEF33, GLI2, THSD7A, ASIC4, BEST4, SYT13, SYT17, GATA6, GPR37L1, C1ORF134, ZNF229,
GPR37, AK5, TNFRSF11B, CCDC152, CTNNB1, ACVR2A, TNS1, PEAR1, MBOAT7
